oesophageal
Homo sapiens, Harmonizome dataset GeneRIF Biological Term Annotations

Set type: biological term
Association: gene-biological term associations from literature-supported statements describing functions of genes
Measurement: association by literature curation

Genes (85):
ADAM17 ADH1B ADH1C ADIPOQ ADIPOR1 AFP ALDH2 ALK ALOX5 BIRC5 CA9 CCL26 CCN1 CDH1 CDK14 CDKN2A CDX2 CEACAM5 CELF1 CP CYGB CYP1A1 CYP2A6 CYP2A7 CYP2C19
CYP2E1 CYP3A5 EFNB2 EFTUD2 EGFR ELAVL1 ERBB2 ETV4 EVPL F2R F2RL1 FOXM1 FOXP3 GNG7 HIF1A HMOX1 HNF1A-AS1 HSP90AA1 ID1 ID2 IGFBP3 IGFBP7 JAK2 KISS1 KIT
LCN2 LIMA1 LIN28A MAD2L1 MAPK1 MET MIR143 MIR145 MIR205 MIR375 MMP1 MMP9 MT3 MTOR MTSS1 MUC4 NDRG2 NEWENTRY NFE2L2 NGF PLK1 PTGS1 PTGS2 RHBDF2 SGCA
SLC22A2 SOD2 SPINK7 STAT3 SYK SYP TLR9 TNF VEGFC XPO1
